Disease: Congenital cerebellar ataxia
Species: Homo sapiens
Database: DisGeNET, all sources
UMLS: C0852975
Class: Disease or Syndrome

Score 0.3 or more (1):
- GRM1 (glutamate metabotropic receptor 1)

Score below 0.1, mostly text-mined (7):
ABCB7 ATP2B3 GRID2 ITPR1 SPTBN2 ZNF592 THG1L
